# GNA13

Organism: Homo sapiens
Source: Enrichr library BioPlex 2017
Set type: proteins that physically interact with the named protein or belong to its complex
Resource: http://bioplex.hms.harvard.edu/

Genes (10):
- CYP2S1 (cytochrome P450 family 2 subfamily S member 1)
- DUSP22 (dual specificity phosphatase 22)
- FANCE (FA complementation group E)
- GNG3 (G protein subunit gamma 3)
- GNG4 (G protein subunit gamma 4)
- PACC1 (proton activated chloride channel 1)
- PVR (PVR cell adhesion molecule)
- S1PR1 (sphingosine-1-phosphate receptor 1)
- SLC25A41 (solute carrier family 25 member 41)
- TMEM185A (transmembrane protein 185A)
